Organism: Arabidopsis thaliana
Source: Gene Ontology annotations
Aspect: biological process
Evidence codes: IBA biological aspect of ancestor; IMP mutant phenotype

Genes annotated directly (2):
- AT1G21790 (TRAM, LAG1 and CLN8 (TLC) lipid-sensing domain containing protein): involved in, IBA
- AT4G39690 (MICOS complex subunit): acts upstream of or within, IMP PMID:26898467

Further genes annotated to more specific terms (22):
- TET8 (tetraspanin8)
- AT1G54320 (LEM3 (ligand-effect modulator 3) family protein / CDC50 family protein)
- ACA.l (autoinhibited Ca2+/ATPase II)
- ALA1 (aminophospholipid ATPase 1)
- KMS1 (SNARE associated Golgi protein family)
- ALIS1 (ALA-interacting subunit 1)
- AT3G27870 (ATPase E1-E2 type family protein / haloacid dehalogenase-like hydrolase family protein)
- AT3G25610 (ATPase E1-E2 type family protein / haloacid dehalogenase-like hydrolase family protein)
- AT5G46150 (LEM3 (ligand-effect modulator 3) family protein / CDC50 family protein)
- KMS2 (vacuole membrane-like protein)
- AT1G26130 (ATPase E1-E2 type family protein / haloacid dehalogenase-like hydrolase family protein)
- AT1G72700 (ATPase E1-E2 type family protein / haloacid dehalogenase-like hydrolase family protein)
- AT1G16360 (LEM3 (ligand-effect modulator 3) family protein / CDC50 family protein)
- APG9 (autophagy 9 (APG9))
- AT1G68710 (ATPase E1-E2 type family protein / haloacid dehalogenase-like hydrolase family protein)
- ALA3 (aminophospholipid ATPase 3)
- AT1G17500 (ATPase E1-E2 type family protein / haloacid dehalogenase-like hydrolase family protein)
- AT1G54280 (ATPase E1-E2 type family protein / haloacid dehalogenase-like hydrolase family protein)
- AT2G04940 (scramblase-like protein)
- AT3G13900 (ATPase E1-E2 type family protein / haloacid dehalogenase-like hydrolase family protein)
- ALA2 (aminophospholipid ATPase 2)
- ALIS5 (ALA-interacting subunit 5)

GO term: regulation of membrane lipid distribution
Any process that modulates the proportions or spatial arrangement of lipids in a cellular membrane.
Identifier: GO:0097035
Parent terms: is a membrane organization; is a regulation of biological quality
Child terms with annotated genes: lipid translocation (22)
